# WDR7

Organism: Homo sapiens
Source: miEAA, NPInter mature

microRNAs (74):
- hsa-miR-520a-3p
- hsa-miR-338-3p
- hsa-miR-545-3p
- hsa-miR-624-3p
- hsa-miR-146a-3p
- hsa-miR-384
- hsa-miR-1324
- hsa-miR-15a-3p
- hsa-miR-16-2-3p
- hsa-miR-1276
- hsa-miR-520f-3p
- hsa-miR-145-3p
- hsa-miR-324-3p
- hsa-miR-4313
- hsa-miR-122-3p
- hsa-miR-216a-3p
- hsa-miR-2114-3p
- hsa-miR-196a-3p
- hsa-miR-378a-3p
- hsa-miR-24-2-5p
- hsa-miR-125a-3p
- hsa-miR-770-5p
- hsa-miR-664a-3p
- hsa-miR-30e-3p
- hsa-miR-378c
- hsa-miR-644a
- hsa-miR-147a
- hsa-miR-1225-3p
- hsa-miR-2278
- hsa-miR-30c-1-3p
- hsa-miR-892b
- hsa-miR-377-3p
- hsa-miR-2117
- hsa-miR-590-3p
- hsa-miR-15b-3p
- hsa-miR-30b-3p
- hsa-miR-641
- hsa-miR-493-3p
- hsa-miR-148a-3p
- hsa-miR-497-3p
- hsa-miR-331-3p
- hsa-miR-4303
- hsa-miR-424-3p
- hsa-miR-3173-3p
- hsa-miR-1294
- hsa-miR-2115-3p
- hsa-miR-623
- hsa-miR-1291
- hsa-miR-182-3p
- hsa-miR-496
- hsa-miR-1913
- hsa-miR-512-3p
- hsa-miR-513b-5p
- hsa-miR-501-3p
- hsa-miR-935
- hsa-miR-508-3p
- hsa-miR-16-1-3p
- hsa-miR-877-3p
- hsa-miR-1257
- hsa-miR-581
- hsa-miR-21-3p
- hsa-miR-30d-3p
- hsa-miR-513c-5p
- hsa-miR-137-3p
- hsa-miR-1245a
- hsa-miR-146b-3p
- hsa-miR-603
- hsa-miR-502-3p
- hsa-miR-4273
- hsa-miR-191-3p
- hsa-miR-548v
- hsa-miR-195-3p
- hsa-miR-30a-3p
- hsa-miR-3133
